# PANC0327

Organism: Homo sapiens
Source: Harmonizome dataset CCLE Cell Line Gene Expression Profiles
Set type: cell line
Association: gene-cell line associations by differential expression of gene across cell lines
Measurement: gene expression by microarray

High expression (104):
- LOC100652770
- LINC00293 (long independently transcribed non-coding RNA 293)
- IMPG1 (interphotoreceptor matrix proteoglycan 1)
- VARS2 (valyl-tRNA synthetase 2, mitochondrial)
- HSD11B1 (hydroxysteroid 11-beta dehydrogenase 1)
- C6orf15 (chromosome 6 open reading frame 15)
- MUCL3 (mucin like 3)
- PRRG1 (proline rich and Gla domain 1)
- ARK2N (arkadia (RNF111) N-terminal like PKA signaling regulator 2N)
- HERC6 (HECT and RLD domain containing E3 ubiquitin protein ligase family member 6)
- LOC100506797
- CYP2E1 (cytochrome P450 family 2 subfamily E member 1)
- PAEP (progestagen associated endometrial protein)
- IL36A (interleukin 36 alpha)
- PARP14 (poly(ADP-ribose) polymerase family member 14)
- RSAD2 (radical S-adenosyl methionine domain containing 2)
- BID (BH3 interacting domain death agonist)
- PDE12 (phosphodiesterase 12)
- MACF1 (microtubule actin crosslinking factor 1)
- LOC100507033
- CDKN2B-AS1 (CDKN2B and CDKN2A antisense cis and trans regulatory RNA 1)
- RBMS2 (RNA binding motif single stranded interacting protein 2)
- TFIP11 (tuftelin interacting protein 11)
- ESX1 (ESX homeobox 1)
- LOC339874
- KLK10 (kallikrein related peptidase 10)
- LAMC2 (laminin subunit gamma 2)
- TECRL (trans-2,3-enoyl-CoA reductase like)
- ACTRT3 (actin related protein T3)
- EHF (ETS homologous factor)
- GABRP (gamma-aminobutyric acid type A receptor subunit pi)
- NANOS1 (nanos C2HC-type zinc finger 1)
- KCNQ4 (potassium voltage-gated channel subfamily Q member 4)
- GPALPP1 (GPALPP motifs containing 1)
- ADRB2 (adrenoceptor beta 2)
- DTX3L (deltex E3 ubiquitin ligase 3L)
- DNAH17 (dynein axonemal heavy chain 17)
- MUC4 (mucin 4, cell surface associated)
- CRYBB2P1 (crystallin beta B2 pseudogene 1)
- B3GNT3 (UDP-GlcNAc:betaGal beta-1,3-N-acetylglucosaminyltransferase 3)
- FGF19 (fibroblast growth factor 19)
- REN (renin)
- FGFBP1 (fibroblast growth factor binding protein 1)
- TNFSF15 (TNF superfamily member 15)
- ELOVL6 (ELOVL fatty acid elongase 6)
- DDX60 (DExD/H-box helicase 60)
- ITPK1 (inositol-tetrakisphosphate 1-kinase)
- SLC15A3 (solute carrier family 15 member 3)
- HS3ST1 (heparan sulfate-glucosamine 3-sulfotransferase 1)
- RIGI (RNA sensor RIG-I)
- IFNW1 (interferon omega 1)
- SERPINA5 (serpin family A member 5)
- COX4I2 (cytochrome c oxidase subunit 4I2)
- G0S2 (G0/G1 switch 2)
- PLSCR1 (phospholipid scramblase 1)
- ORMDL2 (ORMDL sphingolipid biosynthesis regulator 2)
- C1orf116 (chromosome 1 open reading frame 116)
- RASA1 (RAS p21 protein activator 1)
- UBA3 (ubiquitin like modifier activating enzyme 3)
- MST1R (macrophage stimulating 1 receptor)
- CMPK2 (cytidine/uridine monophosphate kinase 2)
- PARP9 (poly(ADP-ribose) polymerase family member 9)
- CDH5 (cadherin 5)
- EBP (EBP cholestenol delta-isomerase)
- ACAD9 (acyl-CoA dehydrogenase family member 9)
- NOG (noggin)
- FER1L6-AS1 (FER1L6 antisense RNA 1)
- ZC3HAV1 (zinc finger CCCH-type containing, antiviral 1)
- IFIT3 (interferon induced protein with tetratricopeptide repeats 3)
- IFIT2 (interferon induced protein with tetratricopeptide repeats 2)
- SMIM7 (small integral membrane protein 7)
- CMTM7 (CKLF like MARVEL transmembrane domain containing 7)
- CST6 (cystatin E/M)
- RARRES1 (retinoic acid receptor responder 1)
- MELTF (melanotransferrin)
- MIR23AHG (miR-23a/27a/24-2 cluster host gene)
- TXK (TXK tyrosine kinase)
- LYPD5 (LY6/PLAUR domain containing 5)
- DNAH12 (dynein axonemal heavy chain 12)
- CXCL11 (C-X-C motif chemokine ligand 11)
- CNGA1 (cyclic nucleotide gated channel subunit alpha 1)
- IFI27 (interferon alpha inducible protein 27)
- SLC38A9 (solute carrier family 38 member 9)
- CCRL2 (C-C motif chemokine receptor like 2)
- GRPR (gastrin releasing peptide receptor)
- ADGRE5 (adhesion G protein-coupled receptor E5)
- MYD88 (MYD88 innate immune signal transduction adaptor)
- KIAA1671 (KIAA1671)
- CDC42EP2 (CDC42 effector protein 2)
- PARP12 (poly(ADP-ribose) polymerase family member 12)
- TLR3 (toll like receptor 3)
- PLA2G5 (phospholipase A2 group V)
- ST14 (ST14 transmembrane serine protease matriptase)
- TOGARAM2 (TOG array regulator of axonemal microtubules 2)
- HBEGF (heparin binding EGF like growth factor)
- TMED9 (transmembrane p24 trafficking protein 9)
- CLK4 (CDC like kinase 4)
- OR2W1 (olfactory receptor family 2 subfamily W member 1)
- CMTR1 (cap methyltransferase 1)
- CLMN (calmin)
- CLDN18 (claudin 18)
- PLP2 (proteolipid protein 2)
- MX1 (MX dynamin like GTPase 1)
- GRM7 (glutamate metabotropic receptor 7)

Low expression (118):
SH3BGR, U2AF1L4, AOPEP, ACMSD, TMEM230, GEMIN8, AKR1D1, CCDC190, RAD9B, CCN5, CD99L2, FGGY, TMEM168, RPLP2, LINC00339, DAOA, MUC17, PIDD1, UNC13C, EPHA3, MIR99AHG, LINC00327, COG7, GTF2H5, SBNO1,
KLHL12, ADAMTS19, UBN1, RAB40C, CBY2, MRAP, SNRNP40, OXER1, FAM120B, CFAP54, ISCU, ACO2, LOC401442, DCAKD, FLYWCH2, TALDO1, UBE2QL1, NSMCE1, FSTL5, SETDB1, SCGB2A2, CSPG5, TMEM63C, CDK19, BABAM2,
DYDC1, TREH, ZBTB20-AS1, CEP20, TCP10L, LOC100507557, DNAL4, ZNF414, ZNF18, TOLLIP, PARN, PEF1, XPNPEP3, PGD, LOC100505635, SMAD4, SETD1B, CLEC16A, LTF, ST13, GIMAP6, DIRAS2, ZFAND2B, CD207, ARNT,
PPP3R2, CYP2B7P, CSH1, SIGLEC10, SGCG, DEFB129, PRRT3, TERF2IP, DISP1, TBX22, CRADD, UBFD1, TXN2, POFUT1, C2orf76, KCTD18, DACH1, KLK14, BBS4, GNG8, NUDT16L1, MSMB, MRGPRG-AS1, ZFPM1, COQ7,
NPHP4, FBXO36, SHLD1, SMIM26, LOC100507054, RBKS, KICS2, CCDC92, NDUFB10, PAAF1, METTL22, KCNN3, SRSF9, TCEAL7, NFATC3, CLDN16, THOC6, TBC1D15
